TG(18:0/18:4(6Z,9Z,12Z,15Z)/22:5(7Z,10Z,13Z,16Z,19Z))
Homo sapiens, Harmonizome dataset HMDB Metabolites of Enzymes

Link: http://www.hmdb.ca/metabolites/HMDB45340
Set type: metabolite
Association: protein-metabolite associations by manual literature curation
Measurement: association by literature curation

Genes (34):
- APOA1 (apolipoprotein A1)
- APOA4 (apolipoprotein A4)
- APOA5 (apolipoprotein A5)
- APOB (apolipoprotein B)
- APOC3 (apolipoprotein C3)
- APOE (apolipoprotein E)
- CD36 (CD36 molecule (CD36 blood group))
- CEL (carboxyl ester lipase)
- CES1 (carboxylesterase 1)
- CETP (cholesteryl ester transfer protein)
- CPT1A (carnitine palmitoyltransferase 1A)
- CPT1B (carnitine palmitoyltransferase 1B)
- CPT2 (carnitine palmitoyltransferase 2)
- DGAT1 (diacylglycerol O-acyltransferase 1)
- DGAT2 (diacylglycerol O-acyltransferase 2)
- LIPA (lipase A, lysosomal acid type)
- LIPC (lipase C, hepatic type)
- LIPE (lipase E, hormone sensitive type)
- LIPF (lipase F, gastric type)
- LIPG (lipase G, endothelial type)
- LPL (lipoprotein lipase)
- MGLL (monoglyceride lipase)
- MOGAT1 (monoacylglycerol O-acyltransferase 1)
- MOGAT2 (monoacylglycerol O-acyltransferase 2)
- MOGAT3 (monoacylglycerol O-acyltransferase 3)
- MTTP (microsomal triglyceride transfer protein)
- P4HB (prolyl 4-hydroxylase subunit beta)
- PLB1 (phospholipase B1)
- PNLIP (pancreatic lipase)
- PNLIPRP1 (pancreatic lipase related protein 1)
- PNLIPRP2 (pancreatic lipase related protein 2 (gene/pseudogene))
- PNPLA3 (patatin like domain 3, 1-acylglycerol-3-phosphate O-acyltransferase)
- PNPLA4 (patatin like domain 4, phospholipase and triacylglycerol lipase)
- SLC27A1 (solute carrier family 27 member 1)
